germ cell migration (GO:0008354)
Rattus norvegicus, miEAA, GO Annotations indirect mature

microRNAs (3):
rno-miR-124-3p rno-miR-193b-3p rno-miR-29b-3p
